microRNA set: store-operated calcium channel activity
Species: Mus musculus
Database: miEAA, miRPathDB GO Molecular function mature

microRNAs (1):
mmu-miR-151-5p
